Organism: Mus musculus
Source: Gene Ontology annotations
Aspect: biological process
Evidence codes: IEA electronic annotation; ISO sequence orthology

Genes annotated directly (1):
- Gja5 (gap junction protein, alpha 5): involved in, IEA; ISO

GO term: regulation of Purkinje myocyte action potential
Any process that modulates the frequency, rate or extent of action potential creation, propagation or termination in a Purkinje myocyte. This typically occurs via modulation of the activity or expression of voltage-gated ion channels.
Identifier: GO:0098906
Parent terms: is a regulation of cell communication; is a regulation of cardiac muscle cell action potential
Regulates: regulates Purkinje myocyte action potential
